protein maturation
Sus scrofa, Gene Ontology annotations

Any process leading to the attainment of the full functional capacity of a protein.

Identifier: GO:0051604
Parent terms: is a protein metabolic process; part of gene expression
Child terms with annotated genes: protein folding (164); peptidyl-hypusine biosynthetic process (2); protein lipoylation (3); attachment of GPI anchor to protein (5); protein processing (149); protein activation cascade (13); CAAX-box protein maturation (5); GPI anchor remodelling (1); GPI anchored protein biosynthesis (28)
Aspect: biological process
Further genes annotated only to more specific terms: 343
Evidence codes: IBA biological aspect of ancestor; IEA electronic annotation

Genes annotated directly: involved in, IBA (35):
A0A287B4H3, CFD, LOC100154047, A0A287AEX0, ISCA1, KLK15, HM13, A0A8W4F648, KLK8, PRSS58, KLK9, KLK14, AZU1, KLK6, F1SRS1, BOLA3, KLK10, KLK11, F1SGR9, NAA11, PRPH2, GZMM, F1SGS2, PRSS57, PRSS37,
A0A5G2RBR6, ATOX1, I3LP35, I3LDA9, KLK7, KLK12, CHCHD4, TASP1, AASDHPPT, KLK5

Genes annotated directly: involved in, IEA; IBA (10):
CIAO2A CIAO2B LMF1 LMF2 MMS19 SEC11A SEC11C SPCS1 SPCS2 SPCS3

Genes annotated directly: involved in, IEA (40):
- CASP3 (caspase 3)
- CALR (calreticulin)
- CASP7 (caspase 7)
- FURIN (furin, paired basic amino acid cleaving enzyme)
- HHAT (hedgehog acyltransferase)
- AFG3L2 (AFG3 like matrix AAA peptidase subunit 2)
- TSPAN15 (tetraspanin 15)
- CASP9 (caspase 9)
- FTMT (ferritin mitochondrial)
- BOLA2B (bolA family member 2B)
- TESC (tescalcin)
- GALNT2 (polypeptide N-acetylgalactosaminyltransferase 2)
- PRDM16 (PR/SET domain 16)
- AIP (aryl hydrocarbon receptor interacting protein)
- NAA15 (N-alpha-acetyltransferase 15, NatA auxiliary subunit)
- CASP1 (caspase 1)
- UFSP1 (UFM1 specific peptidase 1)
- MBTPS1 (membrane bound transcription factor peptidase, site 1)
- DUOXA2 (dual oxidase maturation factor 2)
- TMEM260 (transmembrane protein 260)
- CDC37 (cell division cycle 37, HSP90 cochaperone)
- PAM (peptidylglycine alpha-amidating monooxygenase)
- GDPD2 (glycerophosphodiester phosphodiesterase domain containing 2)
- YAE1 (YAE1 maturation factor of ABCE1)
- CASP8 (caspase 8)
- ZDHHC20 (zinc finger DHHC-type palmitoyltransferase 20)
- GLRX5 (glutaredoxin 5)
- RHBDF2 (rhomboid 5 homolog 2)
- IMMP1L (inner mitochondrial membrane peptidase subunit 1)
- CIAO1 (cytosolic iron-sulfur assembly component 1)
- TSPAN5 (tetraspanin 5)
- METAP1 (methionyl aminopeptidase 1)
- FXN (frataxin)
- COX19 (cytochrome c oxidase assembly factor COX19)
- CLN5 (CLN5 intracellular trafficking protein)
- ZMPSTE24 (zinc metallopeptidase STE24)
- DHPS (deoxyhypusine synthase)
- IMMP2L (inner mitochondrial membrane peptidase subunit 2)
- CASP10 (caspase 10)
- GGCX (gamma-glutamyl carboxylase)

Genes annotated directly: involved in, IBA; IEA (9):
- TSPAN33 (tetraspanin 33)
- ZNG1 (Zn regulated GTPase metalloprotein activator 1)
- GZMB (granzyme B)
- ISCA2 (iron-sulfur cluster assembly 2)
- NFU1 (NFU1 iron-sulfur cluster scaffold)
- GZMA (granzyme A)
- DNAJB11 (DnaJ heat shock protein family (Hsp40) member B11)
- NAA10 (N-alpha-acetyltransferase 10, NatA catalytic subunit)
- CISD3 (CDGSH iron sulfur domain 3)
